Organism: Homo sapiens
Source: Probes & Drugs

Targets (10):
- BLM (BLM RecQ like helicase): biochemical pActivity 4.45
- CHUK (component of inhibitor of nuclear factor kappa B kinase complex): biochemical pActivity 6.26; cellular pActivity 6.52
- ERN1 (endoplasmic reticulum to nucleus signaling 1): biochemical pActivity 5.57
- FFP: biochemical pActivity 4.3
- IKBKB (inhibitor of nuclear factor kappa B kinase subunit beta): biochemical pActivity 7.4; cellular pActivity 7.4
- IKBKG (inhibitor of nuclear factor kappa B kinase regulatory subunit gamma): biochemical pActivity 6.26; cellular pActivity 6.52
- PF3D7_0312400: biochemical pActivity 6.24
- PRKCZ (protein kinase C zeta): cellular pActivity 8.52
- RECQL (RecQ like helicase): biochemical pActivity 4.4
- RORC (RAR related orphan receptor C): biochemical pActivity 4.55

Compound: IKK16
